autosomal recessive intellectual developmental disorder 40
Saccharomyces cerevisiae S288C, Alliance of Genome Resources disease annotations

An autosomal recessive intellectual developmental disorder that has material basis in homozygous mutation in the TAF2 gene on chromosome 8q24.

Identifier: DOID:0081205
Synonyms: Mental Retardation, Autosomal Recessive 40; MICROCEPHALY-THIN CORPUS CALLOSUM-INTELLECTUAL DISABILITY SYNDROME; MRT40; NEDFCF; neurodevelopmental disorder with feeding difficulties, thin corpus callosum, and foot deformity; TAF2-RELATED CONDITION
Parent terms: is a autosomal recessive intellectual developmental disorder
Evidence codes: IEA electronic annotation

Associated genes (1):
- TAF2 (transcription initiation factor TFIID subunit TAF2): implicated via orthology, IEA based on TAF2 (Hsa)
